Reticular dysgenesis
Homo sapiens, Enrichr library Rare Diseases AutoRIF Gene Lists

Set type: genes associated with a disease
Resource: https://amp.pharm.mssm.edu/geneshot/

Genes (23):
- TEC (tec protein tyrosine kinase)
- AK2 (adenylate kinase 2)
- CD5 (CD5 molecule)
- RARA (retinoic acid receptor alpha)
- AK1 (adenylate kinase 1)
- IL2RG (interleukin 2 receptor subunit gamma)
- XBP1 (X-box binding protein 1)
- CD4 (CD4 molecule)
- RAG2 (recombination activating 2)
- CKMT1A (creatine kinase, mitochondrial 1A)
- IL21R (interleukin 21 receptor)
- CD1A (CD1a molecule)
- AK7 (adenylate kinase 7)
- JAK3 (Janus kinase 3)
- GFI1B (growth factor independent 1B transcriptional repressor)
- FOXP3 (forkhead box P3)
- GFI1 (growth factor independent 1 transcriptional repressor)
- CD68 (CD68 molecule)
- CKMT2 (creatine kinase, mitochondrial 2)
- BMF (Bcl2 modifying factor)
- AIRE (autoimmune regulator)
- CD34 (CD34 molecule)
- ADA (adenosine deaminase)
